regulation of microtubule-based process
Canis lupus familiaris, Gene Ontology annotations

Any process that modulates the frequency, rate or extent of any cellular process that depends upon or alters the microtubule cytoskeleton.

Identifier: GO:0032886
Parent terms: is a regulation of cellular process
Regulates: regulates microtubule-based process
Child terms with annotated genes: regulation of spindle elongation (1); regulation of centrosome cycle (36); regulation of microtubule-based movement (40); regulation of microtubule cytoskeleton organization (115)
Aspect: biological process
Evidence codes: IBA biological aspect of ancestor; IEA electronic annotation; ISS sequence or structural similarity

Genes annotated directly (3):
- ERBB2 (erb-b2 receptor tyrosine kinase 2): involved in, ISS
- KLHL42 (kelch like family member 42): involved in, IBA; IEA
- MACF1 (microtubule actin crosslinking factor 1): involved in, IBA; IEA

Genes annotated directly: involved in, IEA (6):
APC, DIAPH1, GSK3B, HDAC6, MAP10, MEMO1

Further genes annotated to more specific terms (177):
ABL1, A0A8I3NPG2, CEP131, MAP1B, BBS4, TAC4, CFAP206, A0A8I3P3I5, MAP2, FAM107A, CKAP2, LOC119865728, LAMP1, SLAIN2, STMN3, CLIP1, LOC100682736, CCSAP, OCLN, DRG1, FNTB, CEP70, PLK1, TACR1, CHMP4C,
TACR3, DYNC1H1, CCR6, CATSPER1, TTLL6, SENP6, CCNF, CHMP2A, GAS2L2, CHMP3, CCDC40, KIF21A, TRIM55, PATJ, A0A8I3PQH9, BBS1, PHLDB1, CAMSAP3, CDK5R1, PPP1R35, STMN2, CLASP2, RUFY4, KIF9, PITPNM1,
LOC102152698, A0A8I3RSS6, BMERB1, TACR2, DRC1, DIXDC1, PKHD1, NUP62, A0A8I3MHE3, DYNLT2B, ALMS1, TPPP2, MAPT, A0A8I3N564, MAP6, MKKS, XRCC3, ATAT1, CEP295, NPM1, MID1, CAMSAP1, CFAP43, NUMA1, GNAI1,
STIL, FES, STMN4, SASS6, A0A8I3NQX9, STMN1, EML2, ROCK2, SPAST, CCDC15, PRKAA2, CEP97, MAP6D1, SKA3, BORCS5, STMND1, SAXO6, BICD1, CKAP5, STK11, NME7, CLASP1, TRIM63, A0A8I3PA33, GRK2,
CHMP1A, FSD1, TEX101, TPX2, PHLDB2, CFAP20, ARHGEF2, BBS2, GIT1, RBM14, A0A8I3MRE1, SPICE1, LOC475831, CDK5RAP2, CEP120, CEP76, TBCD, TPR, LOC119865675, GEN1, PSRC1, KATNB1, CYLD, CFAP69, MAPK15,
HSPA1A, NAT10, SKA1, RNF4, ATXN7, TUBB4A, NAT9, DCTN1, SPAG5, PRKAA1, ANKRD53, MAP4, INPP5J, MAPRE3, CLIP3, KAT2A, BICD2, APC2, CHMP2B, PRDM14, DNAAF1, MAPRE1, CLTC, FBXW5, CFAP298,
MAP1S, WDR62, GBA2, CAMSAP2, RPS3, CDH5, PRKACA, MAP1A, HAP1, SNCA, SLAIN1, C10orf90, GAS2L1, DRC2, MARK2, TTBK2, BORA, TMEM67, GSK3A, NAV3, ATF5, CHMP4A, CENATAC, IFT54, IQCF1,
PDE4DIP, CHMP7
